# histone h4-k12 acetylation

Organism: Homo sapiens
Source: Harmonizome dataset GO Biological Process Annotations 2015
Set type: biological process

The modification of histone H4 by the addition of an acetyl group to a lysine residue at position 12 of the histone. (Gene Ontology, GO_0043983)

Genes (8):
- ING4 (inhibitor of growth family member 4)
- KAT2A (lysine acetyltransferase 2A)
- JADE3 (jade family PHD finger 3)
- BRD4 (bromodomain containing 4)
- JADE1 (jade family PHD finger 1)
- MEAF6 (MYST/Esa1 associated factor 6)
- JADE2 (jade family PHD finger 2)
- KAT7 (lysine acetyltransferase 7)

Link: http://amigo.geneontology.org/amigo/term/GO:0043983
